Organism: Homo sapiens
Source: DGIdb

Targets (4):
- MAPT (microtubule associated protein tau): DTC
- GFER (growth factor, augmenter of liver regeneration): DTC
- TARDBP (TAR DNA binding protein): DTC
- RAB9A (RAB9A, member RAS oncogene family): DTC

Compound: PTEROSTILBENE
